Cell type: Embryonic mesenchyme, Embryonic fibroblasts
Species: Mus musculus
Database: singleCellBase
Papers: Optimal-Transport Analysis of Single-Cell Gene Expression Identifies Developmental Trajectories in Reprogramming
Tissue: Embryonic fibroblasts

Markers, PMID 30712874 (37):
- Asb4 (ankyrin repeat and SOCS box-containing 4)
- Bex2 (brain expressed X-linked 2)
- Bex3 (brain expressed X-linked 3)
- Cd24a (CD24a antigen)
- Cdk4 (cyclin dependent kinase 4)
- Cdkn1c (cyclin dependent kinase inhibitor 1C)
- Cnmd (chondromodulin)
- Col2a1 (collagen, type II, alpha 1)
- Col9a1 (collagen, type IX, alpha 1)
- Col9a2 (collagen, type IX, alpha 2)
- Col9a3 (collagen, type IX, alpha 3)
- Crabp1 (cellular retinoic acid binding protein I)
- Cthrc1 (collagen triple helix repeat containing 1)
- Cytl1 (cytokine-like 1)
- Epyc (epiphycan)
- Fibin (fin bud initiation factor homolog (zebrafish))
- Gpc3 (glypican 3)
- Hapln1 (hyaluronan and proteoglycan link protein 1)
- Hnrnpd (heterogeneous nuclear ribonucleoprotein D)
- Ldha (lactate dehydrogenase A)
- Matn1 (matrilin 1, cartilage matrix protein)
- Matn4 (matrilin 4)
- Mest (mesoderm specific transcript)
- Mia (MIA SH3 domain containing)
- Mpz (myelin protein zero)
- Nnat (neuronatin)
- Papss2 (3'-phosphoadenosine 5'-phosphosulfate synthase 2)
- Pdia6 (protein disulfide isomerase associated 6)
- Plod2 (procollagen lysine, 2-oxoglutarate 5-dioxygenase 2)
- S100b (S100 protein, beta polypeptide, neural)
- Siva1 (SIVA1, apoptosis-inducing factor)
- Slc26a2 (solute carrier family 26 (sulfate transporter), member 2)
- Sox9 (SRY (sex determining region Y)-box 9)
- Ss18l2 (SS18, nBAF chromatin remodeling complex subunit like 2)
- Stmn1 (stathmin 1)
- Tpi1 (triosephosphate isomerase 1)
- Wwp2 (WW domain containing E3 ubiquitin protein ligase 2)
